Kinase: MAP2K3 (mitogen-activated protein kinase kinase 3)
Species: Homo sapiens
Database: KEA3, PhosphoSitePlus 2021 library
Content: substrates from PhosphoSitePlus

Substrates (3):
MAP2K3, MAPK13, MAPK14
